# oculomotor nerve formation

Organism: Mus musculus
Source: Gene Ontology annotations
Aspect: biological process
Evidence codes: IMP mutant phenotype

The process that gives rise to the oculomotor nerve. This process pertains to the initial formation of a structure from unspecified parts. This motor nerve innervates all extraocular muscles except the superior oblique and the lateral rectus muscles. The superior division supplies the levator palpebrae superioris and superior rectus muscles. The inferior division supplies the medial rectus, inferior rectus and inferior oblique muscles. This nerve also innervates the striated muscles of the eyelid. Pupillary constriction and lens movement are mediated by this nerve for near vision. In the orbit the inferior division sends branches that enter the ciliary ganglion where they form functional contacts (synapses) with the ganglion cells. The ganglion cells send nerve fibers into the back of the eye where they travel to ultimately innervate the ciliary muscle and the constrictor pupillae muscle.

Genes annotated directly (2):
- Phox2a (paired-like homeobox 2a): involved in, IMP PMID:9374403
- Tfap2a (transcription factor AP-2, alpha): involved in, IMP PMID:8622766

Identifier: GO:0021623
Parent terms: is a cranial nerve formation; part of oculomotor nerve morphogenesis
